E2f4 (E2F transcription factor 4) (part 4 of 4)
Mus musculus, UniBind robust binding sites

Method: ChIP-seq peaks with a well-placed motif match, within 1000 bases of a transcription start site; from most of the collection's experiments

Genes with a site, most supported first, continued:
Dph3, Oxnad1, Ogdhl, ENSMUSG00000115523, Ero1a, Gnpnat1, Gmfb, Samd4, ENSMUSG00000115100, ENSMUSG00000115410, Gch1, ENSMUSG00000115571, Ktn1, ENSMUSG00000021846, Naa30, Gm37194, Chd8, Dad1, Abhd4, Oxa1l, Mrpl52, 4931414P19Rik, Cdh24, Gm17606, 1700123O20Rik,
Rnf212b, Ppp1r3e, Slc22a17, Efs, Ngdn, ENSMUSG00000100162, Psme1, Gmpr2, Nedd8, Gjb2, Cryl1, Sap18, Mir3077, Cdadc1, Spryd7, Fam124a, Ints6, Ctsb, Gata4, Pinx1, Extl3, Gm48449, Ebf2, ENSMUSG00000093744, Dock5,
Nefl, Rhobtb2, 9930012K11Rik, Ppp3cc, Hr, Fhip2b, Sucla2, Esd, Enox1, Dnajc15, Rgcc, Commd6, Uchl3, Cln5, Slain1, ENSMUSG00000093192, Pou4f1, Tgds, Abcc4, Uggt2, Gm16835, Mbnl2, Farp1, Dock9, Ubac2,
ENSMUSG00000102112, 2610035F20Rik, ENSMUSG00000075465, Pcca, Fbxo4, Card6, Rpl37, Ttc33, ENSMUSG00000087532, Ptger4, Gdnf, Cplane1, Nipbl, Amacr, Tars1, Gm5144, Gm49240, Mtmr12, Gm5468, Retreg1, Zfp622, Marchf11, Ank, Trio, Ankrd33b,
Gm49300, Ropn1l, Gm49208, Sema5a, Snhg18, Cpq, Rpl30, ENSMUSG00000115685, Osr2, Fbxo43, Ankrd46, Ncald, Fzd6, ENSMUSG00000097875, Rims2, Zfpm2, Rspo2, Tmem74, Sybu, Trps1, Mir1907, Taf2, Deptor, Sntb1, Has2os,
Has2, Zhx2, Fbxo32, Gm15943, Rnf139, Gm49356, Ndufb9, Tatdn1, Gm37947, Pvt1, ENSMUSG00000098998, Adcy8, Efr3a, Dnaaf11, Khdrbs3, Peg13, Top1mt, Rhpn1, Gsdmd, Gfus, Ccdc166, Sack1h, Nrbp2, Grina, Sharpin,
Maf1, Dgat1, Scrt1, Catsperq, Adck5, Lrrc24, C030006K11Rik, Zfp251, Commd5, ENSMUSG00000116413, Tst, Mpst, Kctd17, Card10, Gga1, Sh3bp1, Gm49510, H1f0, Gm49544, Csnk1e, Dmc1, Nptxr, Apobec3, ENSMUSG00000116125, Pdgfb,
Syngr1, Mgat3, Sgsm3, Slc25a17, Aco2, Phf5a, Mei1, Srebf2, Tnfrsf13c, Wbp2nl, Smdt1, Naga, Ndufa6, Gm20324, Rrp7a, Bik, Tspo, Pnpla3, Mir6392, Parvb, Arhgap8, Gm20556, Ribc2, Smc1b, Atxn10,
Wnt7b, Lncppara, Trmu, Gm49548, Gramd4, Cerk, ENSMUSG00000086424, Tbc1d22a, Tafa5, Selenoo, Mapk11, Ppp6r2, C230037L18Rik, Kif21a, Slc2a13, Lrrk2, Zcrb1, Pphln1, Prickle1, Adamts20, Gm49173, Rapgef3, Slc48a1, Hdac7, Tmem106c,
Cacnb3, Arf3, Lmbr1l, Tuba1a, Gm49450, 4930578M01Rik, Troap, Gm34284, C1ql4, Dnajc22, Tmbim6, Gm17349, ENSMUSG00000115938, Larp4, ENSMUSG00000100084, Tmprss12, Letmd1, ENSMUSG00000097827, 1110013H19Rik, Smagp, Scn8a, Fignl2, Acvr1b, Tamalin, A330009N23Rik,
Tns2, Rarg, Pfdn5, Myg1, Prr13, Pcbp2, Hoxc10, Hoxc9, D930007P13Rik, Hnrnpa1, Copz1, Zfp385a, Pde1b, Zfp174, Crebbp, Adcy9, Hmox2, Nudt16l1, Gm16861, ENSMUSG00000087168, Mettl22, Abat, Pmm2, Tmem186, Usp7,
Emp2, Clec16a, Snx29, Cpped1, Mrtfb, Cep20, Abcc1, Ube2v2, Top3b, Ppm1f, Rimbp3, Ccdc74a, Med15, Klhl22, Dgcr2, Gm20518, Tango2, Septin5, Abcf3, Gm15760, 2510009E07Rik, Map3k13, 1300002E11Rik, Dgkg, Gm30505,
Ccdc50, Fam43a, Bdh1, Gm15743, Pigz, Gm49731, Pak2, Pigx, Cep19, Dynlt2b, Snx4, Slc12a8, Sema5b, Wdr5b, Rabl3, Gtf2e1, Ndufb4, Lrrc58, Poglut1, Tmem39a, Boc, Mir3081, Gtpbp8, Cd200l2, Phldb2,
Plcxd2, Nectin3, Bbx, ENSMUSG00000022639, Nxpe3, Trmt10c, Tmem45a, Gm15839, Filip1l, Riox2, Cadm2, Btg3, D16Ertd472e, Mir155hg, Jam2, Adamts5, Bach1, Synj1, Il10rb, Smim11, Sim2, Hlcs, Brwd1, ENSMUSG00000117289, Hmgn1,
Zbtb21, ENSMUSG00000116838, Tiam2, Zdhhc14, Snx9, Synj2, Serac1, Gtf2h5, Dynlt1b, Rsph3b, Gm49719, Rsph3a, Gm1604a, Sft2d1, 4930506C21Rik, Gm49987, Map3k4, 4732491K20Rik, Pnldc1, Sod2, Tcte2, Afdn, Gm49936, Dact2, Gm34510,
Dll1, Chd1, Rgmb, Zfp53, Zfp820, Zfp946, Kremen2, Rab26, ENSMUSG00000117423, Zfp598, Hagh, Fahd1, Uqcc4, Cacna1h, Fbxl16, Mettl26, Rab11fip3, Decr2, Arhgdig, Phf1, Zbtb9, Gm50253, Ggnbp1, Bak1, Gm10505,
Smim29, ENSMUSG00000116884, Ilrun, Fance, Rpl10a, Gm49889, ENSMUSG00000066170, ENSMUSG00000097714, Mapk14, Mapk13, Brpf3, Gm49864, Kctd20, ENSMUSG00000117080, Cdkn1a, ENSMUSG00000117050, Fgd2, Gm36199, Zfand3, Gm50019, Btbd9, Gm50240, ENSMUSG00000118119, Ndufv3, Cbs,
Sik1, Pdxk-ps, Notch3, Akap8l, Zfp563, Adamts10, Zfp414, Rab11b, ENSMUSG00000090952, Brd2, Tap1, Psmb9, Nelfe, Skic2, Zbtb12, Neu1, Lsm2, ENSMUSG00000073415, Ly6g6c, Bag6, Prrc2a, Gm17705, Vars2, Tubb5, Ppp1r18,
ENSMUSG00000087443, H2-T22, Gm6034, Trim39, ENSMUSG00000118642, Ptchd4, Drc5, 1600014C23Rik, Polr1c, Yipf3, Lrrc73, Zfp318, Srf, Mea1, Klhdc3, Pex39, Tbcc, Mrps10, Usp49, Frs3, Gm21981, Unc5cl, Dazl, Plcl2, Rab5a,
Yju2, Gm16712, Mir7b, A230051N06Rik, Ticam1, Kdm4b, Micos13, Nrtn, Gtf2f1, ENSMUSG00000109739, Trip10, Efna5, Man2a1, Vapa, Rab31, Ankrd12, Ptprm, Arhgap28, Epb41l3, ENSMUSG00000117069, ENSMUSG00000097282, Wdr43, ENSMUSG00000117637, Memo1, Spast,
Ltbp1, Rasgrp3, Crim1, ENSMUSG00000117648, Heatr5b, Gpatch11, Hnrnpll, Thumpd2, Pkdcc, ENSMUSG00000117393, Six2, Epas1, Epcam, Fbxo11, Nrxn1, Gm1976, Crem, Gm6225, Cul2, Mtpap, Gm18763, Wac, ENSMUSG00000117505, Thoc1, Usp14,
Gata6, Ttc39c, Gm50063, Cabyr, Kctd1, Dsg2, Gm10269, Trappc8, Garem1, Nol4, Mapre2, Ino80c, Fhod3, ENSMUSG00000054745, Celf4, Slc25a46, ENSMUSG00000092124, Ammecr1l, Ercc3, Reep5, Kdm3b, ENSMUSG00000118358, Cystm1, Tmco6, Hars1,
Hars2, Zmat2, Pcdhgc4, Rnf14, Ndfip1, Spry4, ENSMUSG00000118257, Arhgap26, Ppp2r2b, Dpysl3, Ccdc112, Ap3s1, Atg12, Sema6a, Dmxl1, ENSMUSG00000086600, Srfbp1, Snx2, Snx24, Marchf3, Fbn2, Isoc1, Chsy3, Hmgxb3, Slc26a2,
Ppargc1b, Csnk1a1, Grpel2, 1500015A07Rik, Adrb2, Gm9949, Apcdd1, Gm50128, Napg, ENSMUSG00000114210, Zfp532, ENSMUSG00000117992, Ccbe1, Gm15958, Spire1, Rnmt, Mims1, Ccdc68, Elac1, Acaa2, ENSMUSG00000088689, Gm23119, Lipg, BC031181, Gm50313,
Zbtb7c, Katnal2, Pstpip2, Setbp1, Pard6g, Rbfa, Hsbp1l1, Zfp236, Gm10524, 4930445N18Rik, Tshz1, Zfp407, Cpt1a, Tesmin, Lrp5, Chka, ENSMUSG00000082848, Tcirg1, Cdk2ap2, Aip, Tmem134, Coro1b, ENSMUSG00000097233, Tbc1d10c, Ppp1ca,
Gm50251, Gm50230, Ankrd13d, Grk2, Rhod, A930001C03Rik, Syt12, Rce1, Ccs, Ccdc87, Bbs1, Cd248, Tmem151a, Rab1b, 4930481A15Rik, Fosl1, Fam89b, Ltbp3, Malat1, ENSMUSG00000098865, ENSMUSG00000098974, Cdc42ep2, Majin, Ppp2r5b, Map4k2,
ENSMUSG00000084825, Rps6ka4, Gpr137, Bad, Ppp1r14b, Otub1, Rcor2, Mir6991, Plaat3, Wdr74, Ints5, Tut1, Ahnak, Gm50321, Dagla, Syt7, Ccdc86, Stx3, Dtx4, Prune2, Gcnt1, Rfk, Ostf1, Nmrk1, 2410080I02Rik,
Dock8, Smarca2, Glis3, Cdc37l1, Ak3, Jak2, Plgrkt, Pdcd1lg2, Ric1, A930007I19Rik, Ermp1, Prkg1, Minpp1, Gm54639, Papss2, Rnls, Stambpl1, Ch25h, Gm26902, Pank1, Fgfbp3, Slc35g1, Noc3l, Tbc1d12, Zdhhc16,
Exosc1, Marveld1, Got1, Scd2, Hif1an, ENSMUSG00000117848, Tlx1, Fbxw4, Npm3, Gm15491, Psd, Fbxl15, Slc68a1, Trim8, Wbp1l, Pdcd11, Atp5mk, Calhm2, Sh3pxd2a, Cfap43, Gsto2, Mxi1, Smndc1, ENSMUSG00000117768, 4833407H14Rik,
Rbm20, Gpam, ENSMUSG00000118099, Acsl5, Tcf7l2, Adrb1, Fhip2a, B230217O12Rik, Eno4, Rab11fip2, ENSMUSG00000091378, Sfxn4, Prdx3, Frmd4a, Phyh, Ccdc3, Camk1d, Proser2, Celf2, Gata3, Gm37520, Pfkfb3, Mindy3, Hacd1, Cacnb2,
ENSMUSG00000075525, Skida1, Mllt10, Bmi1, 4930426L09Rik, Pip4k2a, Msrb2, Abi1, Dph7, Nsmf, ENSMUSG00000092845, Nrarp, Ndor1, Tmem203, Grin1, Abca2, C8g, Fbxw5, Phpt1, Bmyc, Pmpca, Entr1, Dipk1b, Rexo4, Cacfd1,
Ralgds, Ddx31, Gtf3c4, Cfap77, Ttf1, Coq4, Endog, Sh3glb2, Crat, Ptpa, Gm32316, 1700001O22Rik, Prrx2, BC005624, Usp20, Gpr107, D330023K18Rik, Gm13427, LOC139307843, Aif1l, Pomt1, ENSMUSG00000086216, Golga2, Swi5, Dnm1,
St6galnac4, Fpgs, Tor2a, Ttc16, Ptrh1, ENSMUSG00000085397, Slc2a8, Psmd5, Gsn, Ttll11, Mrrf, Rbm18, Nek6, Wdr38, ENSMUSG00000085755, Rpl35, Ppp6c, Zeb2, Zeb2os, ENSMUSG00000098566, Acvr2a, Mmadhc, Gm13483, Rbm43, Stam2,
Itgb6, Rbms1, Tank, Fign, Grb14, Galnt3, Gm28638, Stk39, Klhl23, Tlk1, Slc25a12, Itga6, Pdk1, Ola1, Wipf1, Chn1, Hoxd13, Ift70a1, Osbpl6, Sestd1, Nup35, Calcrl, Mir130a, Ube2l6, ENSMUSG00000080752,
Ptprj, Agbl2, Ptpmt1, ENSMUSG00000091037, Celf1, Pacsin3, Lrp4, Mdk, Dgkz, Creb3l1, ENSMUSG00000087018, Phf21a, Slc35c1, Chst1, Trp53i11, Cd82, Ext2, Ttc17, 2810002D19Rik, Lrrc4c, Ldlrad3, Apip, Pdhx, Nat10, Prrg4,
Rcn1, Ano3, Lpcat4, Nutm1, Emc7, Ryr3, Grem1, Scg5, ENSMUSG00000099470, Gpr176, Ccdc9b, Ccdc32, Gchfr, Spint1, Ndufaf1, Mapkbp1, Stard9, Tmem62, ENSMUSG00000105465, Ccndbp1, Gm14978, Ell3, Frmd5, B2m, Terb2,
Patl2, Shf, Gatm, Spata5l1, Coxfa4l3, Slc30a4, Bloc1s6, Bloc1s6os, Sema6d, Fbn1, ENSMUSG00000053615, Secisbp2l, Sppl2a, Itpripl1, Mrps5, Mal, Morrbid, Fbln7, Sirpa, Ubox5, Fastkd5, Dnaaf9, Atrn, ENSMUSG00000085566, Prnp,
Prn, Slc23a2, Gm14051, Gpcpd1, Chgb, Ankef1, Gm36967, Btbd3, Ism1, ENSMUSG00000085071, Tasp1, Ndufaf5, Esf1, Flrt3, Pcsk2, Pcsk2os1, Dtd1, Naa20, Insm1, Thbd, Napb, Entpd6, Scrt2, Tcf15, Csnk2a1,
Trib3, Mcts2, Hck, Dnmt3b, ENSMUSG00000079000, Snta1, 1700003F12Rik, Chmp4b, Rpl5-ps2, Dynlrb1, Ggt7, Acss2, Gss, ENSMUSG00000085010, Mir499, Mmp24os1, Norad, Gm14169, Rab5if, 5430405H02Rik, Mtcl2, Manbal, Src, Blcap, Tgm2,
Slc32a1, Gm14204, Gm14205, Plcg1, Zhx3, Ttpal, Ada, Matn4, Sys1, Gm14302, Gm20458, Pigt, Wfdc2, Dnttip1, Wfdc3, Ube2c, ENSMUSG00000086453, Ctsa, Neurl2, Zfp335, Zfp335os, Slc12a5, Zmynd8, Prex1, Arfgef2,
Stau1, Znfx1, Zfas1, Gm25878, ENSMUSG00000098430, ENSMUSG00000085914, Gm20431, Peds1, Cebpb, Gm14321, ENSMUSG00000087684, Ptpn1, Adnp, Mocs3, Dpm1, ENSMUSG00000093752, Kcng1, Nfatc2, ENSMUSG00000080415, Pfdn4, Gm16796, Bmp7, Vapb, Stx16, Zfp972,
Slco4a1, Mrgbp, Ppdpf, Gmeb2, Dnajc5, Zfp512b, Prpf6, Tcea2, Rgs19, Pkia, Il7, Gm16685, Stmn2, Pag1, Impa1, ENSMUSG00000082766, Crh, Pld1, Mecom, Actrt3, Skil, Pik3ca, Gm37592, ENSMUSG00000098254, Sox2ot,
Gm42693, Dcun1d1, ENSMUSG00000085655, Zfp267, Fat4, Hspa4l, Mfsd8, Abhd18, Gm2011, Pcdh10, 2610316D01Rik, Mgarp, Ndufc1, 5031434O11Rik, Gm38200, Setd7, Sertm1, Dclk1, Nbea, Gm8177, Pfn2, Selenot, Mbnl1, Miso1, Slc33a1,
Mir8120, Schip1, Ppm1l, Nmd3, Golim4, Gm37256, Rapgef2, 6430573P05Rik, Gask1b, Pdgfc, Sfrp2, Tmem131l, Glt28d2, Gm37240, ENSMUSG00000106508, Naxe, Mef2d, Slc25a44, Gm37584, Ssr2, Rusc1, Mir92b, Efna1, Efna3, Zbtb7b,
Pmvk, Il6ra, Gm42809, Hax1, Gm19710, ENSMUSG00000105350, Slc27a3, S100a13, S100a1, S100a3, S100a4, Mrpl9, Oaz3, Pi4kb, Psmd4, Sema6c, Cdc42se1, Mllt11, Mindy1, Cers2, ENSMUSG00000093424, Setdb1, Arnt, Mcl1, Aph1a,
Plekho1, Vps45, Otud7b, H2ac21, H2ac20, Gm15444, ENSMUSG00000106431, H2bc21, H2ac19, ENSMUSG00000106587, H2ac18, Gm20634, ENSMUSG00000105610, ENSMUSG00000064796, Terc, Lix1l, Pex11b, Gm42957, Nudt17, Acp6, Zfp697, Wars2, Tbx15, Igsf3, Vangl1,
ENSMUSG00000089916, Dennd2c, Hipk1, Ppm1j, Rhoc, Mov10, Kcna3, Slc6a17, Csf1, Gm12500, Gnai3, Sars1, Taf13, Wdr47, Eeig2, Prmt6, ENSMUSG00000105509, Rnpc3, Col11a1, Slc72a1, Agl, Snx7, Dpyd, Fnbp1l, Pde5a,
Ndst3, Ugt8a, Camk2d, Fam241a, Elovl6, Gm35986, Sec24b, Ostc, Lef1, Lef1os1, Papss1, Aimp1, Tbck, Npnt, Ppa2, Gm43254, Tet2, Gm42567, Cxxc4, Manba, Ppp3ca, Dnajb14, Tspan5, Unc5c, ENSMUSG00000089737,
Sh3glb1, ENSMUSG00000085773, Col24a1, 2410004B18Rik, Dnai3, Ctbs, Spata1, Gng5, Ttll7, Adgrl2, Gm43573, Nexn, Acadm, Cryz, Tyw3, Zranb2, ENSMUSG00000105834, 1810013D15Rik, Cth, Ankrd13c, Lyn, Penk, ENSMUSG00000085996, Bpnt2, Sdcbp,
Nsmaf, Cfap418, ENSMUSG00000106355, Ints8, Mmp16, Ttpa, Ggh, Faxc, Fbxl4, Ndufaf4, Epha7, Bach2, Rragd, Pm20d2, Srsf12, Cnr1, Cfap206, Zfp292, ENSMUSG00000094959, ENSMUSG00000095871, Mir5123, Bag1, Chmp5, Ube2r2, Sigmar1,
Dnajb5, Tesk1, Polr1e, Frmpd1, Exosc3, Slc25a51, Shb, Tmod1, Galnt12, Col15a1, ENSMUSG00000087500, Alg2, Sec61b, Nr4a3, Erp44, Invs, Tex10, Msantd3, Tmeff1, Rnf20, Fsd1l, Tal2, Tmem38b, Zfp462, Elp1,
Abitram, Pakap, Svep1, Zkscan16, Ptgr1, Dnajc25, ENSMUSG00000092345, Gng10, Snx30, Col27a1, Atp6v1g1, Tmem268, Tnc, Dmac1, Ptprd, Lurap1l, Mpdz, Zdhhc21, Bnc2, Acer2, Mllt3, Gm12631, Klhl9, Gm26566, ENSMUSG00000054351,
Gm49890, Tusc1, 0610025J13Rik, Patj, Atg4c, Ror1, E130102H24Rik, Pde4b, Slc35d1, Prkaa2, Plpp3, Usp24, Ttc4, Ssbp3, Cyb5rl, Mrpl37, Ndc1, Czib, Tut4, Zfyve9, Kti12, 9630013D21Rik, Dmrta2, ENSMUSG00000085256, Bend5,
Tal1, Mob3c, Faah, Lurap1, ENSMUSG00000028700, Ccdc17, C530005A16Rik, Akr1a1, Hpdl, Ptch2, Btbd19, Plk3, Rnf220, Dmap1, Slc6a9, Ipo13, St3gal3, Kdm4a, Svbp, P3h1, AU022252, Rims3, Smap2, Mfsd2a, ENSMUSG00000086443,
Macf1, Fhl3, Yrdc, 1110065P20Rik, Maneal, Mrps15, Eva1b, Mnmip1, Ago3, Ago4, 5730409E04Rik, AU040320, Ncdn, Phc2, Yars1, S100pbp, Bsdc1, Nkain1, Ptpru, ENSMUSG00000084869, Trnau1ap, Sesn2, Gm12981, Xkr8, Ahdc1,
Map3k6, Tmem222, Trnp1, Crybg2, Sh3bgrl3, Cnksr1, Zfp593, Pafah2, Paqr7, Mtfr1l, Ldlrap1, Tmem50a, Syf2, Fuca1, Gale, Eloa, Luzp1, Usp48, Alpl, ENSMUSG00000078519, Pink1, ENSMUSG00000098364, Otud3, Tmco4, Nbl1,
Capzb, Iffo2, Pax7, Arhgef10l, Sdhb, Atp13a2, Necap2, ENSMUSG00000103366, ENSMUSG00000093180, Fblim1, Plekhm2, Kazn, Prdm2, Dhrs3, Vps13d, ENSMUSG00000093919, ENSMUSG00000081179, Agtrap, Disp3, Tardbp, Pex14, Rbp7, Clstn1, Slc25a33, H6pd,
Gm13067, Gpr157, Rere, Errfi1, 1700045H11Rik, Thap3, Klhl21, Gm9768, Plekhg5, Hes2, Gpr153, Rpl22, Pex10, Nadk, Fndc10, Sdf4, B3galt6, Ttll10, Gm13648, Krit1, Ankib1, Cdk14, Fam237b, Cfap69, Steap2,
Steap1, Adam22, Sema3d, Pclo, Cacna2d1, Gnai1, Magi2, 4921504A21Rik, Gsap, Armc10, Fbxl13, Pmpcb, Kmt2e, ENSMUSG00000088359, Hycc1, Nup42, Agap3, ENSMUSG00000104190, Mir671, Smarcd3, Nub1, Prkag2, En2, Dnajb6, ENSMUSG00000053121,
Il6, Garem2, 3110082J24Rik, Dpysl5, Preb, Nrbp1, Gm9970, Gm10463, Pisd, Gm43851, Nicol1, Nop14, Grk4, Htt, Rgs12, Dok7, Lrpap1, Trmt44, Acox3, Afap1, D5Ertd579e, Hs3st1, Rab28, Fbxl5, Gm43182,
Gm43184, Gm43183, Tapt1, Gm42984, Slit2, Kcnip4, Adgra3, Gm42460, 8030423F21Rik, Pi4k2b, Zcchc4, Stim2, ENSMUSG00000097640, ENSMUSG00000106205, Klhl5, Lias, Rpl9, Smim14, Gm43552, ENSMUSG00000107195, Slc30a9, Commd8, Tec, Slain2, ENSMUSG00000052154,
Fryl, Dcun1d4, Spata18, Snora26, Dancr, Gm43416, Chic2, Gm42802, Kit, Clock, Gm7467, Nmu, Adgrl3, Rufy3, Mthfd2l, Ccdc158, Shroom3, Cnot6l, Bmp2k, Gm9484, Paqr3, Naa11, ENSMUSG00000097516, Prdm8, ENSMUSG00000045238,
Cds1, Arhgap24, Ptpn13, Klhl8, Thoc2l, Lrrc8b, Lrrc8c, Lrrc8d, Tgfbr3, Gm26692, ENSMUSG00000105421, Dipk1a, Slc49a3, Pcgf3, Idua, Rnf212, Crlf2, Zfp1007, Golga3, ENSMUSG00000086247, Gm42596, Galnt9, Ep400, Gm15559, Ulk1,
Srrd, Hps4, Gm42797, Ssh1, Alkbh2, Git2, Ankrd13a, 4930515G01Rik, 2210016L21Rik, Unc119b, Cabp1, Coq5, Sirt4, Pxn, Gcn1, Bicdl1, Hspb8, Suds3, ENSMUSG00000086047, Vsig10, ENSMUSG00000072688, Ksr2, Fbxw8, Med13l, Tbx3,
Plbd2, Ddx54, Rita1, Oas1c, Oas1b, Gm42930, Ptpn11, Rpl6, Gm26205, Hectd4, Acad10, Brap, Cux2, Hvcn1, Pptc7, Arpc3, Camkk2, Gm43684, A930024E05Rik, Rhof, Psmd9, Vps33a, Clip1, Gm42651, Gm43797,
Hip1r, Abcb9, Pitpnm2, Cdk2ap1, Gm37415, Gm42838, Dhx37, Gm43752, Bri3bp, Slc15a4, Gm43474, Stx2, Nipsnap2, Cct6a, Sumf2, Chchd2l2, Nupr2, Gusb, Rcc1l, B230377A18Rik, Clip2, Gm42884, Eln, ENSMUSG00000107318, Stx1a,
Vps37d, Hspb1, Ssc4d, Rasa4, Slc12a9, ENSMUSG00000106237, Actl6b, Nyap1, Spacdr, Zscan21, Trappc14, 6330418K02Rik, Zfp157, Zfp68, Gm42815, Fam20c, Pdgfa, 6330403L08Rik, Adap1, Gm43703, Ttyh3, Iqce, Foxk1, Tnrc18, Fscn1,
Rnf216, Spdye4b, Rbak, Zfp12, Ints15, Gm42501, Fam220a, Smim10l3, Lmtk2, Bri3, Nptx2, Smurf1, Arpc1a, Usp12, Gsx1, Pan3, Pomp, Ubl3, Katnal1, Gm42791, 5930430L01Rik, Gm43332, Tex26, Casd1, Sgce,
Peg10, Dlx6, Coxfa4, Thsd7a, Samtor, Smim30, 1110019D14Rik, Foxp2, Cav1, Met, Tspan12, Gm30270, Cadps2, ENSMUSG00000043340, Gm42547, Zfp800, Arf5, Impdh1, Hilpda, Flnc, Smo, Smkr-ps, Nrf1, Rncr4, Podxl,
Lrguk, Slc35b4, Cyren, D630045J12Rik, Ubn2, Tbxas1, Hipk2, Dennd2a, Ssbp1, Ephb6, Zfp786, Zfp746, Lrrc61, Repin1, Gm44965, Igf2bp3, Gsdme, Osbpl3, Spmip4, ENSMUSG00000099068, Gm15050, Hoxa7, Hoxa9, ENSMUSG00000099248, ENSMUSG00000099270,
Hoxa13, ENSMUSG00000098484, Evx1os, Hibadh, Gm24355, Creb5, Tril, Gm16499, Chn2, 9130019P16Rik, Mturn, Gm28402, Nod1, Gars1, Pde1c, Fkbp9, Pyurf, Vopp1, Abcg2, Herc3, Ccser1, ENSMUSG00000097924, Gng12, ENSMUSG00000053442, Gadd45a,
E230016M11Rik, Thnsl2, Chmp3, ENSMUSG00000107406, Mrpl35, Retsat, Elmod3, Gm37736, Tcf7l1, Tmsb10, Hk2, Pcgf1, ENSMUSG00000079511, Ccdc142, Ino80b, Bola3, Tex261, Zfp638, Exoc6b, Rab11fip5, Tprkb, Nat8f1, Dusp11, 4930553P18Rik, Add2,
Pcyox1, Tia1, Mxd1, Snrnp27, Aak1, 2610306M01Rik, Gfpt1, ENSMUSG00000108010, Gata2, Mgll, ENSMUSG00000097730, Plxna1, Cfap100, Hdac11, Mrps25, Adamts9, Tafa4, Eogt, Gm44065, Tmf1, Arl6ip5, Mitf, Crbn, Bhlhe40, Cav3,
Thumpd3, Gm43868, Camk1, Il17rc, Brk1, Vgll4, Syn2, ENSMUSG00000097486, Pparg, Mir7660, Rpl32, Snora7a, Efcab12, Plxnd1, Tmcc1, ENSMUSG00000092625, Marchf8, Gm44957, Zfp422, Dcp1b, Wnt5b, B4galnt3, Cecr2, Pex26, Aicda,
Apobec1, Foxj2, Gm26826, Pex5, Lpcat3, Tpi1, P3h3, ENSMUSG00000055818, ENSMUSG00000030337, Tnfrsf1a, Cd9, ENSMUSG00000101162, Ndufa9, Prmt8, Tspan9, Tulp3, Gm26770, Itfg2, Clec2d, Gm44247, Crebl2, Gprc5a, Dera, Plekha5, Cmas,
Etnk1, Gm43909, Stk38l, Ccdc91, ENSMUSG00000072660, Dennd5b, Mir290a, Mir291a, Mir291b, Mir293, Mir292, Mir292b, Mir290b, Myadm, Prkcg, Ndufa3, Gm15494, Ppp1r12c, Tmem238, Isoc2b, Isoc2a, Sbk2, U2af2, Gm45133, Zfp667,
Zfp583, Smim17, Clcn4, Mir5620, Gm3912, ENSMUSG00000110139, Zfp329, Zfp128, Zfp324, Zfp446, Napa, Meis3, Zc3h4, Gm29443, Strn4, Fkrp, Gng8, ENSMUSG00000108671, Sympk, Foxa3, Gm44698, Ppp1r13l, Ppp1r37, Relb, Apoe,
Nectin2, Gm45114, Cblc, Gm16174, Zfp112, Kcnn4, Ethe1, Zfp575, Phldb3, Pou2f2, Dedd2, Gsk3a, Pafah1b3, Megf8, Dmac2, Tgfb1, Axl, Cyp2s1, Gm46015, Egln2, Snrpa, Actmap, Numbl, ENSMUSG00000084974, Ltbp4,
ENSMUSG00000108592, Map3k10, Zfp60, Zfp59, Zfp974, Eid2b, Supt5, Sirt2, Nfkbib, ENSMUSG00000109307, Ryr1, 2200002D01Rik, Zfp74, ENSMUSG00000063623, Capns1, Lin37, Rbm42, Gramd1a, Wtip, Gpi1, Gm12758, ENSMUSG00000086526, Gm12781, Chst8, Pepd,
Ankrd27, Rgs9bp, Tshz3, Gm30684, Zfp939, ENSMUSG00000046372, Zfp619, Gm44573, Gm33989, AW146154, Gm20449, Gm6871, Gm44539, Etfb, Etfbl, Zfp719, Cpt1c, Irf3, Bcl2l12, Prr12, Rpl13a, Tead2, Lhb, Ftl1, ENSMUSG00000110350,
Plekha4, Ppp1r15a, Mamstr, Lmtk3, Grin2d, Odad1, Gm45442, Nomo1, Myod1, Gm45309, Ldha, Htatip2, Gas2, Herc2, Gm34121, Tjp1, Tars3, A730056A06Rik, Gm44686, Gm44738, Slco3a1, Akap13, Aen, Anpep, Zfp710,
Sema4b, Ngrn, Crtc3, Zfp592, Gm44899, Gm44967, Pde8a, Cpeb1, Ap3b2, 2900076A07Rik, Btbd1, Hdgfl3, Sh3gl3, Gm45089, Adamtsl3, Efl1, Saxo2, Stard5, Gm16638, Mesd, Gm49493, Ctxnd1, Fah, Zfand6, 2610206C17Rik,
Ccdc90b, Ankrd42, Gm37008, Usp35, Kctd21, Pak1, Tsku, Wnt11, Dgat2, Serpinh1, Arrb1, Neu3, Chrdl2, Coa4, P2ry2, Atg16l2, ENSMUSG00000110301, Cavin3, Gm45667, Trim3, Rbmxl2, Ppfibp2, Snora3, Tmem9b, 4930431P19Rik,
Nrip3, Irag1, Eif4g2, Usp47, Rassf10, Rras2, Pde3b, 4933406I18Rik, Calca, Syt17, Itpripl2, Vps35l, ENSMUSG00000108979, Lyrm1, Dcun1d3, Mosmo, ENSMUSG00000097343, Eef2k, Scnn1g, Cog7, Gm44987, Gga2, Rbbp6, ENSMUSG00000108452, Arhgap17,
Zkscan2, Kdm8, Katnip, Gtf3c1, Sh2b1, Eif3c, Ypel3, ENSMUSG00000055323, Cdipt, Cdiptos, Zfp771, Zfp747, Zfp764l1, Zfp764, Fbrs, Phkg2, Gm28198, Zfp629, Bcl7c, Mir762, Orai3, Hsd3b7, Prss36, Gm43580, Htra1,
Pstk, Gm10584, Chst15, Lhpp, Fam53b, Eef1akmt2, Edrf1, Adam12, Dock1, Tcerg1l, Inpp5a, Cfap46, Paox, Syce1, Ifitm2, Gm45717, B4galnt4, Ano9, Rnh1, Taldo1, Rplp2, Pnpla2, Cd151, Gm10575, Polr2l,
Chid1, Mob2, Dusp8, ENSMUSG00000109958, ENSMUSG00000109936, Ifitm10, Tnni2, Kcnq1ot1, Osbpl5, LTO1, Bc1, Pex11g, Timm44, ENSMUSG00000087876, Cers4, 9530052E02Rik, ENSMUSG00000084783, Rab20, ENSMUSG00000096957, Atp11a, Mcf2l, Cul4a, Pcid2, Lamp1, Grtp1,
ENSMUSG00000099338, Gm37844, 6820431F20Rik, Vps36, Thsd1, Slc25a15, 1810012K16Rik, Smim19, Slc20a2, Plat, Ap3m2, ENSMUSG00000054822, Gm15816, Gpat4, ENSMUSG00000103925, Sfrp1, Hgsnat, Fnta, 2310008N11Rik, Gm45371, Brf2, Tti2, Snord13, Leprotl1, Dusp4,
Ppp1r3b, Gm45469, Gm16793, Lonrf1, Fgf20, Micu3, Mir7666, Vps37a, Cnot7, Slc7a2, Pcm1, Asah1, Frg1, Gm45458, Snx25, Gm15634, Vegfc, Wdr17, Galnt7, Clcn3, ENSMUSG00000045746, Nek1, Cbr4, Palld, Naf1,
Lpl, Lzts1, Zfp781a, Gmip, Lpar2, Sugp1, Mau2, Nr2c2ap, Borcs8, Rfxank, Armc6, Sugp2, ENSMUSG00000109523, Fkbp8, Pgpep1, Ifi30, ENSMUSG00000110575, Kcnn1, ENSMUSG00000020887, Map1s, Nr2f6, Babam1, Slc27a1, Unc13a, Zfp882,
Zfp617, Ap1m1, Eps15l1, Gm45779, Rasd2, Hhip, Rnf150, Gipc1, Ptger1, Il27ra, D8Ertd738e, Yju2b, Trmt1, Gadd45gip1, Junb, Fbxw9, A230103J11Rik, Wdr83, Wdr83os, Man2b1, Zfp791, 4921524J17Rik, 1700051O22Rik, Gpt2, Siah1a,
ENSMUSG00000074178, N4bp1, ENSMUSG00000098434, Heatr3, ENSMUSG00000055968, Mir7071, Tent4b, Nkd1, Chd9, Gm6658, Rbl2, Slc6a2, Amfr, Mt1, Arl2bp, Cx3cl1, Gm31036, Kifc3, Mmp15, Cmtm4, Dync1li2, ENSMUSG00000110630, Rrad, Gm33023, Ciao2b,
Nol3, E2f4, Tmem208, Fbxl9, Hsd11b2, Atp6v0d1, ENSMUSG00000104168, Ripor1, Agrp, Carmil2, Thap11, Slc7a6, Pdf, Psmd7, Zfhx3, Phlpp2, Gm17344, ENSMUSG00000084808, Zfp1, Bcar1, Tmem231, Gabarapl2, Mon1b, Maf, 1700030J22Rik,
Gcsh, Mphosph6, ENSMUSG00000074065, Cdh13, Osgin1, Mbtps1, A330074K22Rik, Cox4i1, Emc8, Gm27021, Foxf1, ENSMUSG00000098560, Fbxo31, Map1lc3b, ENSMUSG00000110631, Mvd, Rnf166, Ctu2, Aprt, Cbfa2t3, Acsf3, Gm39271, Chmp1a, Spata33, Vps9d1,
Zfp276, Tubb3, Taf5l, Galnt2, Trim67, Sprtn, Egln1, Kcnk1, Gm26759, Pard3, Gm32856, Gm10718, Gm10715, Gucy1a2, Kbtbd3, Aasdhppt, Tmem123, Birc3, Arhgap42, Amotl1, Panx1, Smco4, Slc36a4, Zfp426, S1pr2,
Keap1, Atg4d, ENSMUSG00000110915, Qtrt1, Gm16853, Yipf2, Timm29, Ccdc159, Tmem205, Epor, Rgl3, Zfp599, Gm39307, Bmper, Zbtb44, ENSMUSG00000111673, St14, Aplp2, Nfrkb, Cdon, Ei24, Pknox2, Scn3b, Gramd1b, Clmp,
Grik4, C2cd2l, Vps11, Hyou1, ENSMUSG00000111088, Ddx6, Phldb1, Mpzl2, Fxyd6, Cep164, Bace1, Pcsk7, Rnf214, Gm31816, Rexo2, Gm5617, Rbm7, Zbtb16, Usp28, Drd2, Ncam1, Pts, Gm47077, Ppp2r1b, Mir34b,
Mir34c, Zc3h12c, Cul5, Gm16124, Rab39a, Elmod1, Gm47175, Ptpn9, Rpp25, Scamp2, Ulk3, Csk, Ubl7, Sema7a, Neo1, Parp6, ENSMUSG00000111232, Coro2b, Cln6, ENSMUSG00000094201, 2300009A05Rik, Gm16759, Snapc5, Dis3l, Hacd3,
Dpp8, Igdcc3, ENSMUSG00000095738, Pdcd7, Pif1, Snx1, Herc1, Rps27l, C2cd4a, Vps13c, Anxa2, Gm10642, Adam10, Rfx7, 4930509E16Rik, Prtg, Pygo1, Ccpg1, Pierce2, Myo5c, Lysmd2, Gclc, Cilk1, ENSMUSG00000065037, C920006O11Rik,
LOC118567730, Ddx43, ENSMUSG00000090724, Eef1a1, Cd109, Cox7a2, Hmgn3, Gm29054, Elovl4, Ttk, Tpbg, ENSMUSG00000056031, Cyb5r4, Mrap2, Snx14, Tbc1d2b, Zic1, Gm15493, Plod2, B430319G15Rik, Chst2, Gm37805, Trpc1, Rasa2, Copb2,
ENSMUSG00000051074, Pik3cb, Mras, 1600029I14Rik, Gm28167, Msl2, Ppp2r3a, Pik3r4, Twf2, Alas1, Gm33564, Abhd14b, Tex264, Hyal2, Gm9917, Gnai2, Sema3f, Traip, Inka1, Bsn, Gm37230, Gm37247, Dag1, Gpx1, Gm37401,
Klhdc8b, Ccdc71, Impdh2, Arih2, Ip6k2, Nckipsd, Pfkfb4, Gm38004, Shisa5, Trex1, Dhx30, Cspg5, Mir6236, Elp6, Setd2, Nradd, Nbeal2, 4930545L08Rik, Glb1, Tmppe, Cmtm7, Osbpl10, Itga9, Ctdspl, Vill,
Plcd1, Acaa1a, Gorasp1, Ttc21a, Gm24044, Rpl14, 5830454E08Rik, Trak1, Lyzl4, Klhl40, Gm47108, Ccdc13, 1700048O20Rik, Gm49343, Snrk, Ano10, Gm26797, Zfp105, Lars2, Shroom4, Ccdc22, Gm36995, Tfe3, Slc35a2, Pqbp1,
Timm17b, Gm6787, Porcn, Ftsj1, 1810030O07Rik, Maoa, Kdm6a, Gm14636, Jade3, Cdk16, Araf, Timp1, Uxt, A230072C01Rik, Zfp300, Il13ra1, Lonrf3, Ube2a, Nkrf, C1galt1c1, Utp14a, Aifm1, Zfp280c, Enox2, Rap2c,
Hs6st2, Gpc4, ENSMUSG00000086173, Slc9a6, Fhl1, Rbmx, Tmem185a, Mamld1, Cd99l2, Haus7, Arhgap4, Rpl10, Atp6ap1, Gdi1, Fam50a, Lage3, F8, Fundc2, Pls3, Prkx, Tmem47, Tab3, Spin4, Amer1, Eda2r,
Snx12, Nono, Rtl5, Cited1, Gm14858, ENSMUSG00000098262, Jpx, ENSMUSG00000099189, ENSMUSG00000081004, Ftx, Magt1, Atp7a, Rps6ka6, Cldn34c1, Gla, Hnrnph2, Armcx4, B230119M05Rik, Nxf2, Nrk, Tbc1d8b, Cldn2, Morc4, Tex13b, Vcf2,
Gnl3l, Fgd1, Hsd17b10, Kdm5c, Rragb, Ubqln2, Scml2, Nhs, Gm15201, Pir, Ofd1, Trappc2, Prps2, Mid1
